# mir-7

Organism: Sus scrofa
Source: miEAA, miRBase Family precursor

microRNAs (2):
- ssc-mir-7-1
- ssc-mir-7-2
